postsynaptic modulation of chemical synaptic transmission
Rattus norvegicus, Gene Ontology annotations

Any process, acting in the postsynapse that results in modulation of chemical synaptic transmission.

Identifier: GO:0099170
Parent terms: is a modulation of chemical synaptic transmission
Child terms with annotated genes: regulation of protein catabolic process at postsynapse, modulating synaptic transmission (6); regulation of translation at postsynapse, modulating synaptic transmission (4)
Aspect: biological process
Evidence codes: EXP inferred from experiment; IDA direct assay; IEA electronic annotation; IMP mutant phenotype; ISO sequence orthology

Genes annotated directly (9):
- Drd1 (dopamine receptor D1): involved in, EXP (occurs in neocortex) PMID:15175382; IDA (occurs in neocortex) PMID:15175382
- Drd2 (dopamine receptor D2): involved in, EXP (occurs in neocortex) PMID:15175382; IDA (occurs in neocortex) PMID:15175382
- Ghrl (ghrelin and obestatin prepropeptide): involved in, IDA (occurs in Schaffer collateral - CA1 synapse) PMID:26153524; IDA (occurs in glutamatergic synapse; occurs in hippocampal formation) PMID:26153524; IMP (occurs in Schaffer collateral - CA1 synapse) PMID:26153524; IMP (occurs in glutamatergic synapse; occurs in hippocampal formation) PMID:26153524
- Ghsr (growth hormone secretagogue receptor): involved in, EXP (occurs in Schaffer collateral - CA1 synapse) PMID:26153524; EXP (occurs in glutamatergic synapse; occurs in hippocampal formation) PMID:26153524; IDA (occurs in Schaffer collateral - CA1 synapse) PMID:26153524; IDA (occurs in glutamatergic synapse; occurs in hippocampal formation) PMID:26153524
- Ngdn (neuroguidin): involved in, IDA (occurs in perforant pathway to dendrate granule cell synapse) PMID:22727665; IMP (occurs in perforant pathway to dendrate granule cell synapse) PMID:22727665
- Nrgn (neurogranin): involved in, IDA (occurs in glutamatergic synapse; occurs in hippocampal formation) PMID:19713936; IMP (occurs in glutamatergic synapse; occurs in hippocampal formation) PMID:19713936
- Ptk2b (protein tyrosine kinase 2 beta): involved in, IDA (occurs in Schaffer collateral - CA1 synapse) PMID:20071509; IMP (occurs in Schaffer collateral - CA1 synapse) PMID:20071509
- Rasgrf1 (RAS protein-specific guanine nucleotide-releasing factor 1): involved in, EXP (occurs in glutamatergic synapse; occurs in hippocampal formation) PMID:14622581; IDA (occurs in glutamatergic synapse; occurs in hippocampal formation) PMID:14622581
- Tent2 (terminal nucleotidyltransferase 2): involved in, IDA (occurs in perforant pathway to dendrate granule cell synapse) PMID:22727665; IMP (occurs in perforant pathway to dendrate granule cell synapse) PMID:22727665

Genes annotated directly: involved in, ISO (17):
- Camk4 (calcium/calmodulin-dependent protein kinase IV)
- Slc1a1 (solute carrier family 1 member 1)
- Wnt5a (Wnt family member 5A)
- Trio (trio Rho guanine nucleotide exchange factor)
- Igf1 (insulin-like growth factor 1)
- Prkaca (protein kinase cAMP-activated catalytic subunit alpha)
- Igf1r (insulin-like growth factor 1 receptor)
- Nefh (neurofilament heavy chain)
- Rasgrf2 (RAS protein-specific guanine nucleotide-releasing factor 2)
- Ppp3ca (protein phosphatase 3 catalytic subunit alpha)
- Dcc (DCC netrin 1 receptor)
- Gnao1 (G protein subunit alpha o1)
- Braf (B-Raf proto-oncogene, serine/threonine kinase)
- Iqsec1 (IQ motif and Sec7 domain ArfGEF 1)
- Clmp (CXADR like cell adhesion molecule)
- Ina (internexin neuronal intermediate filament protein, alpha)
- Synpo (synaptopodin)

Genes annotated directly: involved in, IEA; ISO (7):
- Grm3 (glutamate metabotropic receptor 3)
- Nefl (neurofilament light chain)
- Snx14 (sorting nexin 14)
- Chrm1 (cholinergic receptor, muscarinic 1)
- Atg5 (autophagy related 5)
- Plcb1 (phospholipase C beta 1)
- Sorcs3 (sortilin-related VPS10 domain containing receptor 3)

Further genes annotated to more specific terms (10):
- Fbxo2 (F-box protein 2)
- Mdm2 (MDM2 proto-oncogene)
- Cdh1 (cadherin 1)
- Usp8 (ubiquitin specific peptidase 8)
- Cyfip1 (cytoplasmic FMR1 interacting protein 1)
- Nedd4 (NEDD4 E3 ubiquitin protein ligase)
- Fmr1 (fragile X messenger ribonucleoprotein 1)
- Eif4a3 (eukaryotic translation initiation factor 4A3)
- Rnf19a (ring finger protein 19A, RBR E3 ubiquitin protein ligase)
- Eif4e (eukaryotic translation initiation factor 4E)
